Organism: Homo sapiens
Source: miEAA, GO Annotations indirect mature

microRNAs (77):
- hsa-miR-4728-3p
- hsa-miR-103a-2-5p
- hsa-miR-8075
- hsa-miR-663b
- hsa-miR-5696
- hsa-miR-361-5p
- hsa-miR-652-3p
- hsa-miR-3616-5p
- hsa-miR-423-3p
- hsa-miR-579-3p
- hsa-miR-3916
- hsa-miR-3685
- hsa-miR-885-5p
- hsa-miR-3926
- hsa-miR-573
- hsa-miR-541-5p
- hsa-miR-494-3p
- hsa-miR-587
- hsa-miR-26a-5p
- hsa-miR-520h
- hsa-miR-186-3p
- hsa-miR-615-3p
- hsa-miR-6787-3p
- hsa-miR-203a-3p
- hsa-miR-6875-3p
- hsa-miR-3156-5p
- hsa-miR-3163
- hsa-miR-18a-5p
- hsa-miR-3973
- hsa-miR-877-5p
- hsa-miR-510-3p
- hsa-miR-3936
- hsa-miR-505-3p
- hsa-miR-4662a-3p
- hsa-miR-335-3p
- hsa-miR-384
- hsa-miR-548at-5p
- hsa-miR-186-5p
- hsa-miR-664b-3p
- hsa-miR-4714-3p
- hsa-miR-6074
- hsa-miR-15b-5p
- hsa-miR-4799-5p
- hsa-miR-649
- hsa-miR-3691-3p
- hsa-miR-548s
- hsa-miR-4778-3p
- hsa-miR-3658
- hsa-miR-503-3p
- hsa-miR-342-3p
- hsa-miR-5692a
- hsa-miR-3148
- hsa-miR-1250-3p
- hsa-miR-875-3p
- hsa-miR-320a-3p
- hsa-miR-16-5p
- hsa-miR-100-5p
- hsa-miR-6859-5p
- hsa-miR-3123
- hsa-miR-5093
- hsa-miR-1264
- hsa-miR-4733-5p
- hsa-miR-331-3p
- hsa-miR-3125
- hsa-miR-4795-5p
- hsa-miR-155-5p
- hsa-miR-23b-3p
- hsa-miR-1-3p
- hsa-miR-7108-5p
- hsa-miR-6757-3p
- hsa-miR-3924
- hsa-miR-323a-3p
- hsa-miR-520g-3p
- hsa-miR-93-5p
- hsa-miR-378a-3p
- hsa-miR-92a-3p
- hsa-miR-501-5p

microRNA set: tubulin complex assembly (GO:0007021)
